Organism: Danio rerio
Source: Gene Ontology annotations
Aspect: biological process
Evidence codes: IBA biological aspect of ancestor; ISS sequence or structural similarity

Genes annotated directly (2):
- coro1ca (coronin 1Ca): involved in, ISS
- washc5 (WASH complex subunit 5): involved in, IBA

GO term: endosome fission
The process by which early and late endosomes undergo budding and fission reactions that separate regions destined for lysosomal degradation from carriers to be recycled to the plasma membrane.
Identifier: GO:0140285
Parent terms: is a organelle fission
